microRNA set: Benzo(a)pyrene
Species: Rattus norvegicus
Database: miEAA, SM2miR mature

microRNAs (4):
rno-miR-221-3p, rno-miR-222-3p, rno-miR-21-5p, rno-miR-429
